Organism: Drosophila melanogaster
Source: FlyBase phenotype annotations (phenotypic class, or the anatomical structure affected) (part 4 of 4)
Aspect: phenotypic class

Genes whose perturbation gives this phenotype, continued:
- gt: gt<X11> (recessive) PMID:2499512; gt<X11> (recessive) PMID:6437900; gt<X11> (gap, recessive) PMID:6437900; 3 more
- twi: twi<1> (recessive) PMID:8306879; twi<1> (recessive) PMID:8345109; twi<ey53> (recessive) PMID:3106932; 6 more
- Wee1: Wee1<ES1> (non-rescuable maternal effect, recessive) PMID:10790391; Wee1<ES1> (maternal effect) PMID:15589158; Wee1<DS1> (maternal effect, recessive) PMID:10790391
- Slbp: Slbp<10> (maternal effect) PMID:33408246; Slbp<ARA> (maternal effect) PMID:33408246; Slbp<AAA> (maternal effect) PMID:33408246; 1 more
- Prx5: Prx5<EY02106> (parental effect) PMID:19128239
- ttk: ttk<osn> (recessive) PMID:7748559; ttk<S144802c> (recessive) PMID:9409832; ttk<rM730> (recessive) PMID:8643523; 19 more
- Rdl: Rdl<11> (recessive) PMID:9740020; Rdl<11> (recessive) PMID:7563084; Rdl<1> (recessive) PMID:9740020
- Gad1: Gad1<E143K> (recessive) PMID:10939332; Gad1<G373S> (recessive) PMID:10939332; Gad1<L352F> (recessive) PMID:10939332; 1 more
- wash: wash<RBD.sqh.GFP> PMID:24388847
- Etf-QO: Etf-QO<2757> PMID:8056304; Etf-QO<A68V> (germline clone) PMID:22580358; Etf-QO<G65E> (germline clone) PMID:22580358; 3 more
- eIF4E1: eIF4E1<67Af> (recessive) PMID:15496524
- ecd: ecd<1> (heat sensitive) PMID:12958367
- l(2)44Fb: l(2)44Fb<2> (recessive) PMID:8045382; l(2)44Fb<1> (recessive) PMID:8045382
- U2A: U2A<1> (recessive) PMID:11557816
- Dfd: Dfd<hs.PK> PMID:8948580; Dfd<rv1> (recessive) PMID:16453752; Dfd<12> (recessive) PMID:3109984; 9 more
- Idh3b: Idh3b<2> (maternal effect) PMID:28104670
- Fs(3)Boj (Female sterile (3) Bojla): Fs(3)Boj<1> (maternal effect) PMID:2499514
- ea: ea<D3> (dominant) PMID:7705656; ea<D7> (maternal effect) PMID:2499514; ea<161.13> (recessive) PMID:9258679; 4 more
- l(1)G0182: l(1)G0182<G0182>
- kuz: kuz<J2-11> PMID:16713197; kuz<3> PMID:16713197; kuz<R1-4> PMID:16713197; 3 more
- RhoGEF2: RhoGEF2<04291> (maternal effect, recessive) PMID:9436986
- l(2)DTS19: l(2)DTS19<1> (dominant, heat sensitive) PMID:3089869
- pix: pix<L17> (recessive) PMID:16291791; pix<3c2> (recessive) PMID:16291791
- E(br)121 (E(br)121): E(br)121<Ebr121> (recessive) PMID:14668390
- tum (tumbleweed): tum<AR2> (recessive) PMID:16280552; tum<AR2> (recessive) PMID:15695356; tum<DH15> (recessive) PMID:15695356; 1 more
- l(1)10Bb: l(1)10Bb<G0169>
- mat(3)1: mat(3)1<1> (maternal effect, recessive) PMID:3123317; mat(3)1<1> (non-rescuable maternal effect, recessive) PMID:805069
- sbb: sbb<6> (recessive, rescuable maternal effect) PMID:16624911; sbb<BG01610> PMID:24931409
- zih: zih<2R-91-38> (germline clone, non-rescuable maternal effect, recessive); zih<2R-91-38> (germline clone, maternal effect, recessive) PMID:15166158
- fsd: fsd<KG02393> (maternal effect, heat sensitive) PMID:21170036
- fs(1)M3: fs(1)M3<11-1472> (maternal effect); fs(1)M3<K1> PMID:17246182
- l(2)k06712: l(2)k06712<k06712> (recessive) PMID:7789767
- vtd: vtd<unspecified> (recessive) PMID:18267092; vtd<4> (recessive) PMID:11254125
- Scm: Scm<unspecified> (recessive)
- HDAC1: HDAC1<04556> (germline clone) PMID:10359792; HDAC1<04556> (germline clone, recessive) PMID:10485845
- Pen: Pen<D14> (maternal effect) PMID:16458020
- akirin: akirin<EP906> PMID:22396663; akirin<4> PMID:22396663; akirin<5> PMID:22396663
- SmD3: SmD3<lex47> (recessive) PMID:8878684; SmD3<k11803> (recessive) PMID:7789767; SmD3<k09540> (recessive) PMID:7789767; 6 more
- didum (dilute class unconventional myosin): didum<154> (germline clone, non-rescuable maternal effect, recessive); didum<89> (germline clone, non-rescuable maternal effect, recessive); didum<219> (germline clone, non-rescuable maternal effect, recessive); 4 more
- pre: pre<2> (maternal effect, recessive) PMID:2492966; pre<1> (maternal effect, recessive) PMID:2492966
- X-210-22: X-210-22<X-210-22> (germline clone, non-rescuable maternal effect, recessive); X-210-22<X-210-22> (recessive) PMID:15166158
- Osi6: Osi6<DSRed-KO> (recessive) PMID:31006566
- fs(1)M57: fs(1)M57<2> (maternal effect, recessive) PMID:405273; fs(1)M57<4> (maternal effect, recessive) PMID:405273; fs(1)M57<3> (maternal effect, recessive) PMID:405273; 1 more
- Chc: Chc<1> PMID:8375651; Chc<1> PMID:18762582; Chc<2> PMID:8375651; 1 more
- 3R-66-38: 3R-66-38<3R-66-38> (germline clone, non-rescuable maternal effect, recessive)
- l(2)IIJ59: l(2)IIJ59<1> (recessive) PMID:28305337
- pnut: pnut<rN498> (germline clone, non-rescuable maternal effect, recessive) PMID:10982405
- stnA: stnA<14> (recessive) PMID:10407025; stnA<12> (recessive) PMID:10407025; stnA<3> (recessive) PMID:10407025; 1 more
- mmy: mmy<unspecified> (recessive)
- Delta: Delta<X18> (neurogenic phenotype, recessive) PMID:28305500; Delta<KE1> PMID:17246393; Delta<FE28> PMID:17246393; 83 more
- l(1)10Ea: l(1)10Ea<4> (recessive) PMID:2499512
- chb: chb<v40> (recessive) PMID:10899121; chb<S068607> (maternal effect, recessive) PMID:10747094
- ppo: ppo<5> (recessive) PMID:11901120
- gl(3R)53-6: gl(3R)53-6<3R-53-6> (germline clone, maternal effect, recessive) PMID:15166158
- AGO1: AGO1<Q127X> PMID:24474768; AGO1<k08121> (recessive) PMID:11318874
- pio: pio<17C> PMID:37872795; pio<5M> PMID:37872795; pio<11R> PMID:37872795; 2 more
- GluRIIC: GluRIIC<1> PMID:14960613; GluRIIC<2> PMID:14960613
- l(2)46Fa: l(2)46Fa<31-15> PMID:11810242
- gsu: gsu<unspecified> (germline clone, maternal effect, recessive) PMID:15166158; gsu<2R-6-30> (germline clone, non-rescuable maternal effect, recessive); gsu<2R-256-15> (germline clone, non-rescuable maternal effect, recessive)
- vnd: vnd<6> (recessive) PMID:7628450; vnd<24> (recessive) PMID:7628450; vnd<28> (recessive) PMID:7628450; 11 more
- l(1)2Ce: l(1)2Ce<2> (recessive) PMID:3928431
- ena: ena<210> (recessive) PMID:7535279; ena<GC9> (recessive) PMID:7535279; ena<GC3> (recessive) PMID:7535279; 6 more
- rho: rho<PΔ38> (recessive) PMID:1363086; rho<PΔ16> (recessive) PMID:1363086; rho<6> (recessive) PMID:2110920; 6 more
- l(1)G0344: l(1)G0344<G0344>
- sktl: sktl<k07505> (recessive) PMID:7789767; sktl<k12405> (recessive) PMID:7789767; sktl<k07701> (recessive) PMID:7789767; 1 more
- mat(2)ea-F: mat(2)ea-F<1> (non-rescuable maternal effect, recessive) PMID:2492966
- SAK: SAK<c06612> PMID:18196975; SAK<Ubi.P.GFP> PMID:17475495
- rols: rols<08232> (recessive) PMID:11748142; rols<A490.2M3> (recessive) PMID:11748142; rols<MI02479-TG4.1> PMID:31616000
- CycC: CycC<Y5> (germline clone) PMID:26222308
- Syx1A: Syx1A<06737> (recessive) PMID:7834751; Syx1A<06737> (recessive) PMID:8978057; Syx1A<294> (recessive) PMID:8978057; 11 more
- Spt5: Spt5<N30>
- pzg (putzig): pzg<1.3> (recessive) PMID:15292401
- amx: amx<ΔCDS> (maternal effect) PMID:34905536
- l(2)DTS513: l(2)DTS513<1> (heat sensitive) PMID:3089869
- Hyls1: Hyls1<56> (paternal effect) PMID:32509774
- melt: melt<S144114> (recessive) PMID:9409832
- Dcr-1: Dcr-1<Q1147X> PMID:24474768; Dcr-1<Q1147X> (recessive) PMID:17320391
- LanB1: LanB1<1B1> PMID:19906841
- Ant2: Ant2<G0386> (recessive)
- Med: Med<15> (maternal effect); Med<15> (maternal effect, recessive) PMID:9502722; Med<3R-56-35> (germline clone, recessive, rescuable maternal effect); 3 more
- pan: pan<13a> (recessive) PMID:2384212; pan<IA5> (recessive); pan<3> (recessive) PMID:9783586; 1 more
- Hsp83: Hsp83<3C> (recessive) PMID:11526071; Hsp83<4C> (recessive) PMID:11526071
- dalm2: dalm2<1> (recessive) PMID:9539434
- L: L<rev6-3> (recessive) PMID:12163404
- pck: pck<G0044>; pck<EA97> (recessive) PMID:2499512; pck<G0012>; 1 more
- CycA: CycA<S052106> (recessive) PMID:9409832; CycA<S144914> (recessive) PMID:9409832; CycA<S003302a> (recessive) PMID:9409832; 6 more
- fs(1)M20: fs(1)M20<1> (maternal effect, recessive) PMID:405273; fs(1)M20<2> (maternal effect, recessive) PMID:405273
- spg: spg<4> (maternal effect, recessive) PMID:1447298; spg<383> (maternal effect, recessive) PMID:1447298; spg<3> (maternal effect, recessive) PMID:1447298; 6 more
- Su(ro<DOM>)1480: Su(ro<DOM>)1480<2104> (recessive) PMID:11063695; Su(ro<DOM>)1480<1480> (recessive) PMID:11063695
- Rab6: Rab6<D23D> PMID:33704067
- foi: foi<B1-089> (germline clone, rescuable maternal effect) PMID:15464587; foi<unspecified> PMID:12702650; foi<O1-41> (germline clone, rescuable maternal effect) PMID:15464587
- EcR: EcR<GAL4::LBD.hs> (heat sensitive) PMID:12958367; EcR<3L2> (recessive) PMID:9413987; EcR<C284Y> (recessive) PMID:9413987; 15 more
- l(1)air7: l(1)air7<16> (recessive) PMID:17246118; l(1)air7<22> (recessive) PMID:17246118; l(1)air7<17> (recessive) PMID:17246118; 16 more
- 2L-311-30: 2L-311-30<2L-311-30> (germline clone, non-rescuable maternal effect, recessive)
- gl(3R)66-35: gl(3R)66-35<3R-66-35> (germline clone, maternal effect, recessive) PMID:15166158; gl(3R)66-35<3R-66-35> (germline clone, non-rescuable maternal effect, recessive)
- ft: ft<G-rv> (recessive) PMID:3417051; ft<15> (recessive) PMID:3417051; ft<G> (recessive) PMID:3417051
- mars (mars): mars<1> PMID:18625841
- arm (armadillo): arm<4> PMID:1879348; arm<4> PMID:2261639; arm<5> (heat sensitive) PMID:2261639; 20 more
- rost (rolling stone): rost<30A> (recessive) PMID:7671823
- mei(2)yoh7134: mei(2)yoh7134<1> (maternal effect) PMID:15126399
- cnc: cnc<VL70> (recessive) PMID:7867505; cnc<05561> (recessive) PMID:7867505; cnc<VL110> (recessive) PMID:7867505; 1 more
- eve: eve<unspecified> (recessive); eve<ΔS2E> PMID:15757364
- repo: repo<151> (recessive) PMID:7607085; repo<03702> (recessive) PMID:7607085; repo<00692> (recessive) PMID:7607085; 4 more
- Nedd4: Nedd4<unspecified> (maternal effect, recessive) PMID:15620649; Nedd4<T119FS> (recessive) PMID:22110599
- CycE: CycE<1> (recessive) PMID:2123463; CycE<4> (recessive) PMID:2123463; CycE<2> (recessive) PMID:2123463; 5 more
- fs(1)M63: fs(1)M63<1> (maternal effect, recessive) PMID:405273; fs(1)M63<2> (maternal effect, recessive) PMID:405273
- eay: eay<7> (non-rescuable maternal effect, recessive) PMID:2492966; eay<5> (non-rescuable maternal effect, recessive) PMID:2492966; eay<4> (non-rescuable maternal effect, recessive) PMID:2492966; 4 more
- sd-2: sd-2<12> (recessive) PMID:14504225; sd-2<29> (recessive) PMID:14504225; sd-2<20> (recessive) PMID:14504225
- atl: atl<2> PMID:33177972
- btl: btl<LG19> (recessive) PMID:10767537; btl<S084401> (recessive) PMID:10767537; btl<LG18> (recessive) PMID:10767537; 1 more
- mat(2)cell-F: mat(2)cell-F<1> (maternal effect, recessive) PMID:2492966
- Dr: Dr<Mio> (recessive) PMID:8078468; Dr<ltt-2-x> (recessive) PMID:9043082; Dr<ltt-5-A> (recessive) PMID:9043082; 7 more
- Chd1: Chd1<unspecified> (non-rescuable maternal effect, recessive) PMID:17717186
- fs(1)M24: fs(1)M24<3> (maternal effect, recessive) PMID:405273; fs(1)M24<1> (maternal effect, recessive) PMID:405273; fs(1)M24<2> (maternal effect, recessive) PMID:405273
- Mlc2 (Myosin light chain 2): Mlc2<E38> (recessive) PMID:10692328; Mlc2<E38> (recessive) PMID:7715694; Mlc2<E38> (recessive) PMID:7715706
- CCT3: CCT3<512> (recessive) PMID:30539716
- bsd: bsd<1> PMID:35140224
- X-31-10: X-31-10<X-31-10> (germline clone, maternal effect, neurogenic phenotype, recessive) PMID:15166158; X-31-10<X-31-10> (germline clone, neurogenic phenotype, non-rescuable maternal effect, recessive)
- aos: aos<p1e20> PMID:8026629; aos<Δ7> (recessive) PMID:1606617
- eIF2beta: eIF2β<1>; eIF2β<2>
- l(1)1Ef: l(1)1Ef<1> (recessive) PMID:2499512; l(1)1Ef<1> (maternal effect) PMID:8510653
- l(1)7Dm: l(1)7Dm<8> (maternal effect) PMID:6479445
- trx: trx<B11> PMID:7958911; trx<B11> PMID:40172069; trx<red-P6> (recessive) PMID:10224264; 13 more
- Jra: Jra<IA109> (recessive) PMID:28305337; Jra<IA109> (recessive); Jra<1> (recessive) PMID:9224723; 5 more
- l(1)G0119: l(1)G0119<G0119>
- cta: cta<2> (maternal effect, recessive) PMID:2492966; cta<1> (maternal effect, recessive) PMID:2492966; cta<3> (maternal effect, recessive) PMID:2492966; 3 more
- ebi: ebi<E4> (recessive) PMID:10215623
- scra: scra<k08255> (recessive) PMID:18295597; scra<k08255> (recessive) PMID:7789767; scra<1> (maternal effect, recessive) PMID:2492966; 5 more
- tefu: tefu<ZIII-5190> (non-rescuable maternal effect, recessive) PMID:23604076
- X-86-9: X-86-9<X-86-9> (germline clone, non-rescuable maternal effect, recessive)
- CrebA: CrebA<rR7> (recessive) PMID:9178009; CrebA<rR3-4> (recessive) PMID:9178009
- mat(2)ea-B: mat(2)ea-B<1> (non-rescuable maternal effect, recessive) PMID:2492966
- WASp: WASp<RBD.sqh.GFP> PMID:24388847; WASp<3D3-035> PMID:17306790
- pyr: pyr<S0439> PMID:22609944; pyr<18> PMID:22609944
- l(1)TK131: l(1)TK131<1> (recessive) PMID:1516819
- frc (fringe connection): frc<R29> (germline clone, recessive) PMID:11533661
- l(3)3450-A: l(3)3450-A<B1> (recessive)
- FER: FER<gof> PMID:16831834
- Np: Np<4> PMID:10732682; Np<5> PMID:10732682; Np<3> PMID:10732682; 7 more
- lfb: lfb<unspecified>
- amrt: amrt<Δ> (maternal effect) PMID:34905536
- cic: cic<D49> (recessive) PMID:28306003
- Src42A: Src42A<E1> (recessive) PMID:10634792; Src42A<7-4> (recessive) PMID:10075855; Src42A<Su(Raf)1-1> (recessive) PMID:10075855; 1 more
- SRPK: SRPK<PL63> (non-rescuable maternal effect, recessive) PMID:1905300; SRPK<PL63> (maternal effect, recessive) PMID:2492966
- Mlf: Mlf<Δ5-3> (rescuable maternal effect) PMID:17121541; Mlf<ΔC1> (rescuable maternal effect) PMID:17121541
- E(ro[DOM])1065: E(ro<DOM>)1065<1065> (recessive) PMID:11063695; E(ro<DOM>)1065<1483> (recessive) PMID:11063695
- cora: cora<6> (recessive) PMID:9843584; cora<12> (recessive) PMID:9843584; cora<2> (recessive) PMID:9843584; 8 more
- vvl: vvl<M638> (recessive) PMID:12702660; vvl<dfr-E82> (recessive) PMID:7828848; vvl<dfr-E82> (recessive) PMID:7588073; 5 more
- frh: frh<1> (non-rescuable maternal effect, recessive) PMID:2492966; frh<5> (non-rescuable maternal effect, recessive) PMID:2492966; frh<3> (non-rescuable maternal effect, recessive) PMID:2492966; 3 more
- rags (rags): rags<1> (maternal effect, recessive) PMID:2492966
- M6: M6<NC> PMID:32857972; M6<MB02608> PMID:32857972; M6<MB02608> PMID:22762289; 2 more
- Diap1: Diap1<5> PMID:10481910
- peb: peb<EH704a> (recessive) PMID:8608920; peb<EH704a> (recessive) PMID:9187140; peb<1142> PMID:24418439; 10 more
- Su(z)2: Su(z)2<1> PMID:7635282; Su(z)2<Arp2> (recessive); Su(z)2<Arp1> (recessive)
- Vha55: Vha55<7> (recessive) PMID:17248986; Vha55<j2E9> (recessive) PMID:8940044; Vha55<12> PMID:15855386; 4 more
- bwk: bwk<3R-103-30> (germline clone, non-rescuable maternal effect, recessive); bwk<3R-103-30> (germline clone, maternal effect, recessive) PMID:15166158
- l(2)Ta: l(2)Ta<rts> (heat sensitive) PMID:2249762
- arr: arr<L1> (recessive) PMID:8653793; arr<16-1> (recessive) PMID:8653793; arr<12-1> (recessive) PMID:8653793; 2 more
- en: en<en1.-412bp> PMID:19675130; en<E> (recessive) PMID:8849895; en<6> (recessive) PMID:3151689; 20 more
- l(2)44Ff: l(2)44Ff<2> PMID:10732682; l(2)44Ff<4> PMID:10732682; l(2)44Ff<3> PMID:10732682; 4 more
- al: al<ex> (recessive) PMID:9778507
- 14-3-3epsilon: 14-3-3ε<PL00784> (germline clone, maternal effect) PMID:12802016
- qrt (quartet): qrt<26> PMID:3143612
- fcl: fcl<1> (recessive) PMID:8093713; fcl<1C> (recessive) PMID:1551578; fcl<2> (recessive) PMID:8608920; 3 more
- sdt: sdt<P10> PMID:18208331; sdt<XP> PMID:18208331; sdt<7D> (recessive) PMID:8365569; 6 more
- Dyro: Dyro<KG05833> (maternal effect, recessive) PMID:33319966; Dyro<Δ6> (maternal effect, recessive) PMID:33319966
- misp: misp<1> (maternal effect, recessive) PMID:2492966
- Src64B: Src64B<Δ17> (maternal effect, recessive) PMID:9660965
- mat(2)syn-B: mat(2)syn-B<1> (maternal effect, recessive) PMID:2492966
- Reph: Reph<1> PMID:22615969; Reph<k08617A> PMID:22615969; Reph<k16918> PMID:22615969
- Lmpt: Lmpt<KO> (recessive) PMID:35500437
- stout: stout<12> (recessive); stout<12> (recessive) PMID:17246118; stout<10> (recessive); 28 more
- vg: vg<W> (recessive)
- omd: omd<348> (recessive) PMID:31018143; omd<126> (recessive) PMID:31018143
- cact: cact<13> (maternal effect, recessive) PMID:2492966; cact<2L-275-39> (germline clone, non-rescuable maternal effect, recessive); cact<2R-415-19> (dominant, maternal effect); 13 more
- l(3)ff5: l(3)ff5<ff5>
- pum: pum<3R-14-6B> (germline clone, non-rescuable maternal effect, recessive); pum<3R-38-27> (germline clone, non-rescuable maternal effect, recessive); pum<3R-13-9> (germline clone, non-rescuable maternal effect, recessive); 1 more
- snf: snf<J210> (recessive) PMID:8878676; snf<J210> (recessive) PMID:7926776
- dgrn: dgrn<DK> (maternal effect) PMID:21486924
- if: if<A2> (recessive) PMID:9539430; if<26> (recessive) PMID:9539430; if<M2> (recessive) PMID:9539430; 49 more
- Atal: Atal<S13> (recessive) PMID:22817636
- l(2)dtl: l(2)dtl<Ar4> (recessive) PMID:8666267; l(2)dtl<Ad3> (recessive) PMID:8666267; l(2)dtl<Ag4> (recessive) PMID:8666267; 5 more
- X-162-11: X-162-11<X-162-11> (recessive)
- EC2374: EC2374<EC2374> PMID:16507586
- cos: cos<7> (rescuable maternal effect) PMID:3596008; cos<3> PMID:8307322; cos<2R-183-20> (germline clone, maternal effect, recessive) PMID:15166158
- l(1)10Ai: l(1)10Ai<1> (recessive) PMID:2499512
- Fs(3)Hub: Fs(3)Hub<4> (maternal effect) PMID:2499514; Fs(3)Hub<3> (maternal effect) PMID:2499514; Fs(3)Hub<2> (maternal effect) PMID:2499514; 1 more
- stg: stg<1> (recessive) PMID:2702688; stg<S098006> (recessive) PMID:9409832; stg<2> (recessive) PMID:2702688; 21 more
- Usp8: Usp8<KO> PMID:20495530
- alphaTub67C: αTub67C<kav-18c> (maternal effect) PMID:2499514; αTub67C<Tom-16d> (maternal effect) PMID:2499514; αTub67C<Tom-3a> (dominant, maternal effect, cold sensitive) PMID:9490633; 6 more
- pot: pot<P14> (recessive) PMID:9755209; pot<P3> (recessive) PMID:9755209
- Mvl: Mvl<m13> (recessive) PMID:7621816
- Prp16: Prp16<G0176>
- wapl: wapl<113> (germline clone, maternal effect, recessive) PMID:10747063; wapl<3> (germline clone, maternal effect, recessive) PMID:10747063; wapl<2> (germline clone, maternal effect, recessive) PMID:10747063
- sd-8: sd-8<25> (recessive) PMID:14504225
- galla-2: galla2<Δ203> PMID:25065591
- crb: crb<8F105> (recessive) PMID:2344615; crb<11A22> (recessive) PMID:2344615; crb<8F105> (recessive) PMID:8155580; 6 more
- mod: mod<L8> PMID:7813788; mod<L6> PMID:7813788
- mts: mts<k16501> (recessive) PMID:8595878; mts<k06009> (recessive) PMID:8595878; mts<XE-2258> (recessive) PMID:8595878; 5 more
- en::ftz: en::ftz<EFE.hs> (recessive) PMID:9566899; en::ftz<EFEΔ5.hs> (recessive) PMID:9566899; en::ftz<EFEΔ6.hs> (recessive) PMID:9566899; 3 more
- Asx: Asx<1> (recessive) PMID:7915818; Asx<3> (recessive) PMID:7915818; Asx<1> (recessive); 1 more
- mat(2)cell-B: mat(2)cell-B<1> (maternal effect, recessive) PMID:2492966
- dgt5: dgt5<LE10> PMID:38587100
- fus: fus<7> (recessive) PMID:11133153; fus<5> (recessive) PMID:11133153; fus<2> (recessive); 6 more
- shrb: shrb<4> PMID:16713958; shrb<4> PMID:35886850
- l(2)46Cl: l(2)46Cl<68-11> PMID:11810242
- soba: soba<1>
- nej (nejire): nej<Q7> (recessive) PMID:9832527; nej<3> (recessive) PMID:12834870; nej<3> (recessive) PMID:11997517; 1 more
- stnB: stnB<14> PMID:21029287; stnB<14> (recessive) PMID:10407025
- sun: sun<3> (germline clone, maternal effect, recessive) PMID:15834145; sun<1> (germline clone, maternal effect, recessive) PMID:15834145; sun<2> (germline clone, maternal effect, recessive) PMID:15834145
- run: run<hs.PT> (heat sensitive) PMID:7915670; run<21> (recessive) PMID:2499511; run<21> (recessive) PMID:2499512; 6 more
- ems: ems<unspecified> (recessive)
- shy: shy<RU> (maternal effect, recessive) PMID:2492966
- PolD3: PolD3<L30> (maternal effect) PMID:31100062
- eya: eya<D1> (recessive) PMID:9527880; eya<Z283> (recessive) PMID:9527880; eya<cli-IID> (recessive) PMID:9527880; 1 more
- zld: zld<294> (germline clone) PMID:18931655
- spd-2 (spindle defective 2): spd-2<G20143> (non-rescuable maternal effect, recessive) PMID:17919907
- cid: cid<T21-3> PMID:16839185; cid<T11-2> PMID:16839185
- gl(2L)179-26: gl(2L)179-26<2L-179-26> (germline clone, non-rescuable maternal effect, recessive); gl(2L)179-26<2L-179-26> (germline clone, maternal effect, recessive) PMID:15166158
- adp (adipose): adp<60> (maternal effect)
- mud: mud<4> (non-rescuable maternal effect, recessive) PMID:16510791
- l(1)G0213: l(1)G0213<G0213>
- AP-2alpha: AP-2α<06694> PMID:16835270
- RpL30: RpL30<k09918> (recessive) PMID:7789767
- fs(1)M11: fs(1)M11<1> (maternal effect, recessive) PMID:405273
- loqs (loquacious): loqs<f00791> (paternal effect) PMID:15918770; loqs<KO> PMID:23063653
- mirr: mirr<P1> (maternal effect) PMID:9136934; mirr<P1> (recessive) PMID:11180850; mirr<e48> (recessive) PMID:9136934; 3 more
- Tl: Tl<3R-50-33> (germline clone, non-rescuable maternal effect, recessive); Tl<3R-39-38> (germline clone, non-rescuable maternal effect, recessive); Tl<3R-267-38> (germline clone, non-rescuable maternal effect, recessive); 13 more
- croc (crocodile): croc<75-3> (recessive) PMID:7489720; croc<5F59> (recessive) PMID:7489720; croc<UH> (recessive) PMID:7489720
- Dronc: Dronc<I29> (recessive, rescuable maternal effect) PMID:15800001
- E(ro<DOM>)1777: E(ro<DOM>)1777<1777> (recessive) PMID:11063695; E(ro<DOM>)1777<2586> (recessive) PMID:11063695
- emp: emp<e3d1> PMID:37706489
- Fs(3)Kar: Fs(3)Kar<1> (maternal effect) PMID:2499514
- mAcon1: mAcon1<KO> (recessive) PMID:23438437
- pcx: pcx<9> (maternal effect, recessive) PMID:405273; pcx<7> (maternal effect, recessive) PMID:405273; pcx<8> (maternal effect, recessive) PMID:405273; 5 more
- da: da<KE383> (recessive) PMID:7918099; da<unspecified> (female, maternal effect, recessive) PMID:7729677; da<KX15.1> PMID:28305666; 5 more
- l(1)TK401: l(1)TK401<1> (recessive) PMID:1516819
- thr: thr<k07805b> (recessive) PMID:7789767; thr<unspecified> (recessive); thr<BH9.6> (recessive) PMID:8270646; 11 more
- tor (torso): tor<2R-145-24> (germline clone, non-rescuable maternal effect, recessive); tor<2R-255-40> (germline clone, non-rescuable maternal effect, recessive); tor<2R-70-6> (germline clone, non-rescuable maternal effect, recessive); 13 more
- l(3)C18 (lethal (3) C18): l(3)C18<C18> (recessive) PMID:1627479
- Prp40: Prp40<EP719> PMID:32094262
- cpa: cpa<13230> PMID:38002990; cpa<3072> PMID:38002990; cpa<18207> PMID:38002990
- fog: fog<4> (recessive) PMID:8137424; fog<4> (recessive) PMID:28306040; fog<4> (recessive); 1 more
- l(2)45Aa: l(2)45Aa<3> PMID:10732682; l(2)45Aa<1> PMID:10732682
- ovo: ovo<svb-3> PMID:3428601; ovo<D3> (maternal effect) PMID:10648246; ovo<M1> (maternal effect, recessive) PMID:405273; 2 more
- l(2)II032: l(2)II032<1> (recessive) PMID:28305337
- EC201: EC201<EC201> PMID:16507586
- r: r<M9> (maternal effect, recessive) PMID:405273; r<sP2r6> (maternal effect, recessive) PMID:1281517; r<sP1> (maternal effect, recessive) PMID:1281517; 26 more
- brm: brm<25S14> (recessive) PMID:15454540; brm<E6S8> (recessive) PMID:15454540
- Gsc (Goosecoid): Gsc<2> (recessive) PMID:8670808
- oaf: oaf<T12> PMID:8001779; oaf<T28> PMID:8001779; oaf<T3> PMID:8001779
- Rho1: Rho1<k02107b> PMID:12642488; Rho1<E3.10> PMID:12642488; Rho1<E3.10> (recessive) PMID:10880486; 6 more
- Spn77Ba (Serpin 77Ba): Spn77Ba<W7> (recessive) PMID:18854145
- Pvr: Pvr<9742> PMID:12810602; Pvr<4187> PMID:12810602; Pvr<7805> PMID:12810602; 9 more
- l(1)G0140: l(1)G0140<G0140>
- Fs(3)Lev: Fs(3)Lev<1> (maternal effect) PMID:2499514
- Lac: Lac<BG01462> PMID:14681183; Lac<unspecified> PMID:16682215
- mcd1 (muscle cell death 1): mcd1<P390> (maternal effect) PMID:1634997; mcd1<P57> (maternal effect) PMID:1634997
- dib: dib<unspecified> (recessive); dib<1> (recessive) PMID:1916243
- eIF4A: eIF4A<YE9> (recessive) PMID:15972466
- l(2)C103: l(2)C103<C103> (recessive) PMID:1627479
- Ca-alpha1D: Ca-α1D<X10> (recessive) PMID:9539432; Ca-α1D<unspecified> (recessive) PMID:2123463; Ca-α1D<X7> (recessive) PMID:9539432
- gl(1)82-33: gl(1)82-33<X-82-33> (germline clone, maternal effect, recessive) PMID:15166158; gl(1)82-33<X-82-33> (germline clone, non-rescuable maternal effect, recessive)
- mago (mago nashi): mago<2> (maternal effect, recessive, heat sensitive) PMID:1765008; mago<3> (maternal effect) PMID:1765008; mago<1> (maternal effect, recessive, heat sensitive) PMID:1765008
- trk (trunk): trk<2L-336-10> (germline clone, non-rescuable maternal effect, recessive); trk<6> (maternal effect, recessive) PMID:2492966; trk<5> (maternal effect, recessive) PMID:2492966; 7 more
- tsu: tsu<EP567> (germline clone, recessive) PMID:11691839
- Sec23: Sec23<unspecified> (recessive)
- Sumo: Sumo<k01211> (germline clone) PMID:19529778
- Atpalpha: Atpα<01453a> (recessive) PMID:9680312; Atpα<01164> (recessive) PMID:9549054; Atpα<DTS1R1> PMID:12598616; 8 more

Phenotype: lethal - all die during embryonic stage
A phenotype of a population that is the death of all animals in that population during the embryonic stage.
Identifier: FBcv:0002033
Synonyms: embryonic lethal
Parent terms: is a lethal - all die before end of first instar larval stage; is a majority die during embryonic stage
